PMC9528698-NIHMS1835045-supplement-Supp Table 20 12.xlsx-TTN control-Gene TTN
Homo sapiens, Enrichr library Rummagene kinases

Study: PMC9528698
Set type: gene sets mined from supplementary tables of open-access papers
Resource: https://rummagene.com/

Genes (395):
AAMDC, ABAT, ABCA3, ABI3BP, ABLIM1, ADAMTS3, ADAMTSL1, ADCY2, ADRA1B, AFF2, AFF3, AGAP1, AGL, AKT3, ALDH1L1, ALKAL2, ANKAR, ANKRA2, ANKRD29, ANKRD6, ANKS1A, ANO1, ANXA4, AOPEP, APBB2,
ARHGAP10, ARHGAP22, ARHGAP26, ARHGEF10L, ARHGEF26, ARHGEF6, ARHGEF7, ARL15, ART4, ASAP1, ASAP2, ATOSA, ATP10A, ATP10D, ATP9A, ATXN1, B4GALNT3, BACH2, BBS2, BICRAL, BMP4, BNIP3L, BTBD8, C1QTNF7, CA8,
CAB39L, CACHD1, CAP2, CARMIL1, CCND3, CD99, CDC42BPA, CDH13, CDH20, CDS2, CELF2, CERS6, CFH, CHN1, CHST7, CLASP1, CLIC6, CLMN, CMYA5, CNKSR3, CNNM2, CNTN4, COBLL1, COL14A1, COL24A1,
COL4A4, COL8A1, COL9A2, COLGALT2, COMP, CPEB3, CPED1, CPXM2, CRACD, CREB3L4, CRISPLD1, CRPPA, CSAD, CSRNP3, CTDSPL, CYP19A1, CYP8B1, DAAM2, DACT2, DAPK1, DCDC2C, DDAH1, DDX17, DENND4C, DIP2C,
DMPK, DNAI4, DOCK5, DOCK9, DOK6, DPYSL3, DST, DUOX2, DYNC2LI1, ECHDC2, EEF2K, EFHD1, ENOX2, ERRFI1, EVC, EXT1, EZH1, FAM117B, FAM13A, FAM156A, FAM156B, FAT4, FAXDC2, FBXL20, FBXO32,
FBXO42, FBXW4, FCHO2, FGD4, FGF14, FHIT, FIGN, FMNL2, FNBP1, FOSB, FOXN3, FOXO3, FOXP1, FRAS1, FREM1, FRY, GAB1, GALM, GALNT15, GAMT, GAREM1, GARNL3, GARRE1, GDF10, GDF6,
GHR, GLDN, GLI2, GLIS1, GLT8D2, GPI, GPM6B, GPR137C, GRB10, HACE1, HAPLN1, HMCN1, HTR2A, HTR4, IARS2, IGF1R, IL16, INPP5A, INSR, IRAK3, IRS2, ITGA1, ITGA2, ITGA9, ITGB8,
ITGBL1, JCAD, KALRN, KANK1, KAT6B, KCNAB1, KCNMA1, KCNMB4, KCNS3, KDM3A, KIF13A, KIF13B, KIT, KLF12, KLHL29, LAMA3, LAMB1, LCAT, LDLRAD4, LHFPL6, LIMCH1, LIMS2, LMCD1, LMF1, LRMDA,
LRRC17, LRRC4C, LTA4H, LTBP2, LUZP2, MACROD2, MALRD1, MAMDC2, MAML3, MAP1B, MAP2, MAP3K5, MAP4K3, MAPK8, MB, MBOAT2, MED13L, MEGF6, MEOX1, MEOX2, METTL24, MFAP5, MICAL2, MOB3B, MOV10L1,
MTSS1, MTURN, MTUS1, MXI1, MYO1D, MYO1E, MYO9A, MYOM1, N4BP2L1, NCAM1, NCKAP5, NCKIPSD, NCOA2, NEO1, NFATC2, NKAIN3, NLRP1, NOX4, NPAS3, NPPA, NPPB, NPSR1, NRG1, NRP2, NRXN3,
NTM, NTN4, NTRK3, OGA, OGFRL1, OLFML2B, OSBPL10, OSBPL9, P2RY12, PABPC4L, PACSIN2, PALLD, PAM, PAPLN, PARD3B, PARM1, PAWR, PCMTD2, PCOLCE2, PCSK6, PDGFA, PDZRN4, PELI2, PER1, PHKA1,
PIK3CA, PIP4K2A, PKD2, PLB1, PLCE1, PLEKHH2, PLSCR4, PLXDC2, PLXNA2, PNPLA7, PPM1B, PPM1K, PPP1CB, PPP1R13L, PRELID2, PREX2, PRKAR1B, PRR16, PRRG4, PRRX2, PRX, PTPN13, PTPN21, RAB8B, RAI2,
RANBP3L, RAPGEF2, RAPGEF5, RASAL2, RASSF4, RBPMS, RCAN2, REPS1, RERE, RFTN2, RGS7BP, RHOD, RMDN2, RMND5A, RNF115, RNF217, ROR1, RORA, RYR3, SAMD4A, SAMD5, SEPTIN11, SERTAD2, SESN3, SETDB2,
SGIP1, SHROOM3, SLC22A15, SLC44A1, SLC44A5, SLC6A1, SLC9B1, SLITRK4, SMOC2, SNCAIP, SORBS1, SORL1, SORT1, SOS2, SOX5, SOX8, SPIN1, SPRED2, SPSB1, SSX2IP, STAC, STK17B, STX7, SULF1, SUSD4,
SVIL, SYNPO2, SYTL3, SYTL4, TBX15, TCP11L2, TFDP2, THSD7B, TM7SF3, TMC7, TMEM108, TMEM131L, TMEM132C, TMEM178A, TMEM71, TNFRSF25, TNFRSF8, TNS3, TOM1L2, TP53INP1, TPD52L1, TPM1, TRMT9B, TRPC1, TSC22D1,
TTC39B, UACA, ULK1, USP40, USP53, VGLL3, WDFY3, WNT5A, YPEL1, YPEL3, YTHDC1, ZBTB16, ZFAND5, ZKSCAN3, ZKSCAN4, ZMAT1, ZNF235, ZNF438, ZNF618, ZNF704
